Organism: Bos taurus
Source: Gene Ontology annotations
Aspect: molecular function
Evidence codes: IBA biological aspect of ancestor; IEA electronic annotation; ISS sequence or structural similarity

Genes annotated directly (3):
- CX3CR1: enables, ISS; IEA
- ITGB1 (integrin subunit beta 1): contributes to, IBA
- ITGA4 (integrin subunit alpha 4): contributes to, IEA

GO term: C-X3-C chemokine binding
Binding to a C-X3-C chemokine; C-X3-C chemokines have three amino acids between the first two cysteines of the characteristic four-cysteine motif.
Identifier: GO:0019960
Parent terms: is a chemokine binding
